# q10

Organism: Homo sapiens
Source: Harmonizome dataset GeneRIF Biological Term Annotations
Set type: biological term
Association: gene-biological term associations from literature-supported statements describing functions of genes
Measurement: association by literature curation

Genes (7):
- CAT (catalase)
- COQ10A (coenzyme Q10A)
- GPX1 (glutathione peroxidase 1)
- MTHFR (methylenetetrahydrofolate reductase)
- NCOA2 (nuclear receptor coactivator 2)
- NPPB (natriuretic peptide B)
- PDSS2 (decaprenyl diphosphate synthase subunit 2)
